interleukin-4 receptor binding
Canis lupus familiaris, Gene Ontology annotations

Binding to an interleukin-4 receptor.

Identifier: GO:0005136
Parent terms: is a cytokine receptor binding; is a growth factor receptor binding
Aspect: molecular function
Evidence codes: IEA electronic annotation

Genes annotated directly (2):
- IL4 (interleukin 4): enables, IEA
- PIBF1 (progesterone immunomodulatory binding factor 1): enables, IEA
